microRNA set: RPP25
Species: Homo sapiens
Database: miEAA, miRTarBase mature

microRNAs (55):
hsa-miR-1290, hsa-miR-4264, hsa-miR-765, hsa-miR-7110-3p, hsa-miR-6817-3p, hsa-miR-3180-5p, hsa-miR-3150b-3p, hsa-miR-6749-3p, hsa-miR-6856-5p, hsa-miR-185-5p, hsa-miR-4728-5p, hsa-miR-6512-3p, hsa-miR-5010-5p, hsa-miR-3681-5p, hsa-miR-6720-5p, hsa-miR-4525, hsa-miR-622, hsa-miR-6845-3p, hsa-miR-4745-5p, hsa-miR-7106-5p, hsa-miR-1275, hsa-miR-6883-5p, hsa-miR-4665-5p, hsa-miR-6785-5p, hsa-miR-6873-3p,
hsa-miR-4447, hsa-miR-6825-5p, hsa-miR-6870-5p, hsa-miR-876-5p, hsa-miR-4644, hsa-miR-3167, hsa-miR-4481, hsa-miR-4472, hsa-miR-4723-5p, hsa-miR-2113, hsa-miR-4306, hsa-miR-4530, hsa-miR-149-3p, hsa-miR-6895-3p, hsa-miR-5698, hsa-miR-338-3p, hsa-miR-6758-5p, hsa-miR-7109-5p, hsa-miR-4519, hsa-miR-3141, hsa-miR-625-5p, hsa-miR-7111-5p, hsa-miR-8056, hsa-miR-218-5p, hsa-miR-1296-3p,
hsa-miR-6849-5p, hsa-miR-4784, hsa-miR-25-5p, hsa-miR-3934-3p, hsa-miR-4279
